# cell-substrate adhesion

Organism: Mus musculus
Source: miEAA, miRPathDB GO Biological process mature

microRNAs (7):
- mmu-miR-152-3p
- mmu-miR-125b-2-3p
- mmu-miR-148a-3p
- mmu-miR-201-5p
- mmu-miR-1949
- mmu-miR-148b-3p
- mmu-miR-1960
